Organism: Mus musculus
Source: Gene Ontology annotations
Aspect: biological process
Evidence codes: IBA biological aspect of ancestor; IDA direct assay

Genes annotated directly (1):
- Ssc5d (scavenger receptor cysteine rich family, 5 domains): involved in, IDA PMID:21217009; IBA

Further genes annotated to more specific terms (3):
Tlr1, Tlr2, Tlr6

GO term: detection of bacterial lipoprotein
The series of events in which a bacterial lipoprotein stimulus is received by a cell and converted into a molecular signal. Bacterial lipoproteins are lipoproteins characterized by the presence of conserved sequence motifs called pathogen-associated molecular patterns (PAMPs).
Identifier: GO:0042494
Parent terms: is a detection of molecule of bacterial origin; is a response to bacterial lipoprotein; part of detection of bacterium
Child terms with annotated genes: detection of bacterial lipopeptide (3)
